Organism: Bos taurus
Source: Gene Ontology annotations
Aspect: cellular component
Evidence codes: IBA biological aspect of ancestor; IEA electronic annotation; ISS sequence or structural similarity

Genes annotated directly (6):
- CASTOR1 (cytosolic arginine sensor for mTORC1 subunit 1): colocalizes with, IEA; ISS
- MIOS (meiosis regulator for oocyte development): part of, IEA
- SEC13 (SEC13 homolog, nuclear pore and COPII coat complex component): part of, ISS
- SEH1L (SEH1 like nucleoporin): part of, ISS
- WDR24 (WD repeat domain 24): part of, IBA; IEA
- WDR59 (WD repeat domain 59): part of, IEA

GO term: GATOR2 complex
A multiprotein subcomplex of the GATOR complex that regulates TORC1 signaling by interacting with the Rag GTPase. In human, this complex consists of WDR24, WDR59, MIOS, SEH1L, and SEC13. In S. cerevisiae, this complex is referred to as SEACAT and contains the Sea2p, Sea3p, Sea4p, Seh1p, Sec13p proteins.
Identifier: GO:0061700
Synonyms: SEACAT complex
Parent terms: is a protein-containing complex; part of Seh1-associated complex
